# Martsolf syndrome 1

Organism: Drosophila melanogaster
Source: Alliance of Genome Resources disease annotations
Evidence codes: IEA electronic annotation

A syndrome characterized by intellectual deficit, congenital cataract, and hypogonadotropic hypogonadism that has material basis in homozygous or compound heterozygous mutation in RAB3GAP2 on chromosome 1q41.

Associated genes (1):
- Rab3-GAP (Rab3 GTPase activating protein): implicated via orthology, IEA based on RAB3GAP2 (Hsa)

Identifier: DOID:0111586
Synonyms: MARTS1
Parent terms: is a Martsolf Syndrome
